chromosome segregation: premature
Saccharomyces cerevisiae S288C, Saccharomyces Genome Database phenotype annotations

The physical separation of chromosomes and their distribution to two or more sets during mitosis or meiosis.

Genes whose perturbation gives this phenotype (6):
- ASK1 (Ask1p): conditional, classical genetics, elevated temperature (35°C) | α-factor block release, premature segregation of chromosomes without sister-chromatid separation, leading to massive nondisj PMID:11799062
- CLB4 (B-type cyclin CLB4): null, homozygous diploid, meiosis I, premature sister centromere separation and segregation udirng meiosis I (M1) in strains Y55 and SK1, PMID:40444394
- CTF18 (Ctf18p): null, classical genetics PMID:19430531
- ELG1 (Elg1p): null, classical genetics PMID:19430531
- IRR1 (cohesin subunit IRR1): conditional, classical genetics, elevated temperature (32.5°C) | nocodazole (15μg/ml), premature sister chromatid separation due to loss of cohesion resulting from inactive cohesin using  PMID:33404730; null, classical genetics, elevated temperature (32.5°C) | nocodazole (15μg/ml), premature sister chromatid separation at elevated temperature due to loss of cohesion resulting from PMID:33404730; reduction of function, classical genetics, elevated temperature (35°C) | nocodazole (15μg/ml), 20% of cells undergo premature sister chromatid separation at elevated temperature due to loss of co PMID:33404730; 1 more
- MAM1 (Mam1p): null, homozygous diploid, required for accurate segregation during meiosis I; sister chromatids separate prematurely PMID:11163190
